Organism: Homo sapiens
Source: miRecords validated targets

Validated targets (24):
- AGTR1 (angiotensin II receptor type 1): PMID 16675453, 17588946, 17668390
- BACH1 (BTB domain and CNC homolog 1): PMID 17881434
- CCN1 (cellular communication network factor 1): PMID 20452491
- CCND1 (cyclin D1): PMID 19538740
- CEBPB (CCAAT enhancer binding protein beta): PMID 19887047
- CTLA4 (cytotoxic T-lymphocyte associated protein 4): PMID 20673989
- ETS1 (ETS proto-oncogene 1, transcription factor): PMID 18950466
- FADD (Fas associated via death domain): PMID 19650740
- FGF7 (fibroblast growth factor 7): PMID 19701459
- FOXO3 (forkhead box O3): PMID 20371610
- IKBKE (inhibitor of nuclear factor kappa B kinase subunit epsilon): PMID 19650740
- INPP5D (inositol polyphosphate-5-phosphatase D): PMID 19890474
- JARID2 (jumonji and AT-rich interaction domain containing 2): PMID 19759154
- LDOC1 (LDOC1 regulator of NFKB signaling): PMID 17881434
- MATR3 (matrin 3): PMID 17881434
- MECP2 (methyl-CpG binding protein 2): PMID 19897480
- MEIS1 (Meis homeobox 1): PMID 18950466
- MYD88 (MYD88 innate immune signal transduction adaptor): PMID 20219467
- RHOA (ras homolog family member A): PMID 18794355
- SMAD2 (SMAD family member 2): PMID 19650740
- SOCS1 (suppressor of cytokine signaling 1): PMID 20354188
- SPI1 (Spi-1 proto-oncogene): PMID 19386588
- TAB2 (TGF-beta activated kinase 1 (MAP3K7) binding protein 2): PMID 19193853
- TM6SF1 (transmembrane 6 superfamily member 1): PMID 17881434

microRNA: hsa-miR-155
